Relations of Homo sapiens AGBL4 in curated interaction databases, through Pathway Commons

AGBL4 interacts with BAG6 (BioGRID) [PMID 33961781]; C2CD3 (BioGRID) [PMID 36674791]; C5orf34 (BioGRID) [PMID 33961781]; CCDC138 (BioGRID) [PMID 36674791]; CCDC14 (BioGRID) [PMID 36674791]; CCDC66 (BioGRID) [PMID 36674791]; CCDC77 (BioGRID) [PMID 36674791]; CCP110 (BioGRID) [PMID 36674791]; CCT2 (BioGRID) [PMID 33961781]; CCT3 (BioGRID) [PMID 33961781]; CCT4 (BioGRID) [PMID 33961781]; CCT5 (BioGRID) [PMID 33961781]; CCT6A (BioGRID) [PMID 33961781]; CCT6B (BioGRID) [PMID 33961781]; CCT7 (BioGRID) [PMID 33961781]; CCT8 (BioGRID) [PMID 33961781]; CDC37 (BioGRID) [PMID 36674791]; CEP131 (BioGRID) [PMID 36674791]; CEP152 (BioGRID) [PMID 36674791]; CEP164 (BioGRID) [PMID 33961781]; CEP192 (BioGRID) [PMID 36674791]; CEP350 (BioGRID) [PMID 36674791]; CFTR (IntAct) [PMID 35156780]; CLSPN (BioGRID) [PMID 36674791]; CSPP1 (BioGRID) [PMID 36674791].
AGBL4 interacts with DDRGK1 (BioGRID) [PMID 36674791]; DDX11 (BioGRID) [PMID 33961781]; DISC1 (BioGRID) [PMID 33961781]; DMXL1 (BioGRID) [PMID 33961781]; DMXL2 (BioGRID) [PMID 33961781]; DOCK6 (BioGRID) [PMID 33961781]; EIF4ENIF1 (BioGRID) [PMID 36674791]; ESPL1 (BioGRID) [PMID 33961781]; FAM193A (BioGRID) [PMID 36674791]; FAM217B (BioGRID) [PMID 36674791]; FARP2 (BioGRID) [PMID 36674791]; HELZ (BioGRID) [PMID 33961781]; HOOK3 (BioGRID) [PMID 33961781]; HSPA2 (BioGRID) [PMID 33961781]; HSPA6 (BioGRID) [PMID 33961781]; HSPA8 (BioGRID) [PMID 33961781]; KIAA0753 (BioGRID) [PMID 36674791]; KIF7 (BioGRID) [PMID 36674791]; MPHOSPH9 (BioGRID) [PMID 36674791]; MTO1 (BioGRID) [PMID 33961781]; NUDC (BioGRID) [PMID 36674791]; NUDCD3 (BioGRID) [PMID 36674791]; OFD1 (BioGRID) [PMID 36674791]; PANK4 (BioGRID) [PMID 33961781]; PCM1 (BioGRID) [PMID 36674791].
AGBL4 interacts with PIBF1 (BioGRID) [PMID 36674791]; PIH1D1 (BioGRID) [PMID 36674791]; PLEKHG1 (BioGRID) [PMID 36674791]; RET (BioGRID) [PMID 36674791]; RICTOR (BioGRID) [PMID 33961781]; RIOK1 (BioGRID) [PMID 36674791]; RPAP3 (BioGRID) [PMID 36674791]; SMG7 (BioGRID) [PMID 33961781, 36674791]; SMG8 (BioGRID) [PMID 33961781]; SSX2IP (BioGRID) [PMID 36674791]; STRN3 (BioGRID) [PMID 36674791]; TBC1D31 (BioGRID) [PMID 36674791]; TCP1 (BioGRID) [PMID 33961781]; TTLL5 (BioGRID) [PMID 36674791]; TUBA1B (BioGRID) [PMID 33961781]; TXNL1 (BioGRID) [PMID 36674791]; WDR35 (BioGRID) [PMID 33961781]; ZNG1C (BioGRID) [PMID 33961781]; ZNHIT6 (BioGRID) [PMID 36674791].